Organism: Rattus norvegicus
Source: Reactome, Enrichment Map gene sets
Note: members projected from human orthologs

Genes (6):
- Dhcr24 (24-dehydrocholesterol reductase)
- Dhcr7 (7-dehydrocholesterol reductase)
- Ebp (EBP, cholestenol delta-isomerase)
- Hsd17b7 (hydroxysteroid (17-beta) dehydrogenase 7)
- Nsdhl (NAD(P) dependent 3-beta-hydroxysteroid dehydrogenase NSDHL)
- Tm7sf2 (transmembrane 7 superfamily member 2)

Pathway: Kandutsch-Russell pathway
Identifier: 10186671
